Transcription factor: ZNF77 (zinc finger protein 77)
Species: Homo sapiens
Database: ChEA3 tissue library, brain
Content: genes co-expressed with the factor in samples of this tissue

Co-expressed genes (300):
OR6C66P CDH2 CYP4F22 NVL RPL7P34 CTC-326K19.6 IL13 TRIM4 GAPDHP59 RP11-553E24.1 OR10G8 ANHX CTD-2012B7.1 GAPDHP42 C2orf69P2 RP11-147I11.1 TRGV9 IL4I1 CCT8 MGA EGLN3P1 RP11-182N22.7 TRIM5 C9 RP1-200G19.1
BMS1P12 ARMH4 ZCCHC8 TMCO4 ZNF849P RP11-46A10.8 RP11-1174L13.2 RP11-665C16.1 NSDHL CTD-2290C23.1 SMARCE1P2 AL135787.1 RDH11 AUNIP ILDR1 SGF29 CLEC20A TTC9C CLCN3P1 ERC1 DUSP12 DDIT3 CTH CALHM1 BTF3P10
TCN1 FANCD2 TUBAP1 RP11-366M4.17 RP11-173M1.5 NCKIPSD SGCG DAAM1 PCNAP3 RORC ACTBP7 RPL7 SLC26A3 GUSBP6 ZBTB25 CENPM HTRA2 AC004824.1 AC004824.2 CTC-563A5.4 PPIL1 NOXO1 SLC35A4 RPL32P26 POLDIP3
FLJ42102 RIOX2 MESP2 RP11-182I10.2 HERC2P8 HERC2P5 RPL18AP15 EIF3EP2 ATG13 DUOX2 ACOXL BRME1 ANKRD7 RP11-384K6.6 CICP16 CHP2 PSMC4 ORC1 TTC23 RPL21P11 FLRT3 ERVMER34-1 RP11-177B4.1 TENM4 SLC23A1
NGDN LZTR1 RDH12 EIF4A2P4 FHIP2A KLHL15 MME LTV1 HOOK2 PCOTH LTAP1 GEMIN7 PLCH1 ABCF1 SMCO1 RPL7P51 RPL35AP31 BMS1P8 DBR1 BBIP1 BMS1P22 EFL1 ZNF99 NDE1 SLIRP-OT1
CNGB1 DGAT1 GAPDHP38 FAIM PNLIPP1 CTD-3138B18.4 CCDC13 FUT2BP C1GALT1C1 ZNF625-ZNF20 TMEM106C KLHDC1 AC009060.1 UFC1 NOL12 DACT1 RP11-345K20.2 FNBP1P1 H3P36 WFDC8 SH2D3C RPL30P11 BNIP3P25 SLC6A2 AC010886.2
RP11-345J4.3 BMS1P16 AC129778.2 LRTOMT RP11-809N15.3 KIF25 PPIAL4A CTD-2206N4.4 RBMXP1 AC093166.3 SIRT7 SNX5 TTI1 GAB3 LRP2BP GINS1 PPIAP11 NLRP5 PRDM14 G6PC2 UHRF1 PGA3 AC005176.2 PPIAP31 RPL7P26
RP11-749H20.3 AC008072.1 HNRNPA1P35 ANKRD49 APAF1 RNF214 C2CD4A UNC13B CCN5 PKD1L2 CTD-2116N17.1 PIGR ECHDC1 ATP8B3 HNRNPA3P11 MYBL2 DHX8 RP1-145M24.1 DNAJB7 ZNF492 EDNRB CCL28 UNC13D INTS8 FAT3
HP RPL23AP74 CLEC4E MMADHC SIGLEC15 TRIM46 PRAMEF1 NANOGP1 PLAUR FCAR HACD3 GDF5-AS1 TMEM236 ZIK1P1 PNLIPRP1 MXD1 AADACL3 IL15 USHBP1 GAPDHP68 MEAF6 RP11-548N1.1 METTL21EP NOTO CHRM5
RP11-391L3.5 SUGCT GAPDHP58 KLK10 CELA2A IL12B SLC37A2 RNF212 TPRXL CCNT1 PLCXD1 SEPTIN12 CREBRF FBXO45 CFAP299 WHAMMP2 ZNF417 IZUMO1 COASY SYNRG PPIAP19 RP11-415K20.1 KRT26 OPRD1 LGSN
ULK4P1 EIF4EBP2 ADGRE2 RP11-690G19.4 NOP16 OTOF APOC4 ABC7-42418200C9.1 AC006026.1 RP11-644F5.10 EXOSC8 SPATA6L MSANTD1 AC013399.3 GARRE1 EFCAB12 CTC-359D24.3 AC004076.7 RPL23P11 FCN1 OR7D2 RP11-754I20.3 RP1-130L23.1 NUDT3 RPS23P1
KLHL27 OCEL1 SKINT1L RPL7P6 KLF4 DNHD1 ZNF48 DENND2C MAD2L2 YEATS2 TNRC18P2 PMS2P9 PLIN5 ALOX15B PHF10 TCF23 HSD17B2 CYP4V2 MYNN ADSS1 MTFR2 AC024560.3 RP11-92K2.2 DNAJC16 ZNF90P1
